focal segmental glomerulosclerosis 2
Caenorhabditis elegans, Alliance of Genome Resources disease annotations

A focal segmental glomerulosclerosis that has material basis in a mutation of the TRPC6 gene on chromosome 11q22.1.

Identifier: DOID:0111129
Synonyms: FSGS2; TRPC6-RELATED CONDITION; TRPC6-RELATED DISORDERS
Parent terms: is a autosomal dominant disease; is a focal segmental glomerulosclerosis
Evidence codes: IEA electronic annotation

Associated genes (1):
- trp-1 (Transient receptor ion channel domain-containing protein;Transient-receptor-potential-like protein): implicated via orthology, IEA based on TRPC6 (Hsa), Trpc6 (Mmu)
